# Intoeing

Organism: Homo sapiens
Source: Human Phenotype Ontology gene annotations

An abnormal gait caused by a rotational variation anywhere in the lower extremity that causes the foot to point inward, instead of pointing straight ahead or outward, when walking or running.

Genes with this phenotype in their diseases (2):
- KDM6B (lysine demethylase 6B): neurodevelopmental disorder with coarse facies and mild distal skeletal abnormalities (OMIM:618505, 1/1)
- MED16 (mediator complex subunit 16): Guillouet-Gordon syndrome (OMIM:621220, 1/1)

Identifier: HP:6001054
Synonyms: Pigeon-toed
Parent terms: is a Gait disturbance
